Organism: Homo sapiens
Source: MSigDB 2026.2.Hs, GO biological process

Members (1387):
ABCA12, ABL1, ABL2, ACAN, ACER2, ACHE, ACTB, ACTG1, ACTL6A, ACTL6B, ACTN1, ACTN2, ACTN3, ACTN4, ACVR1, ACVRL1, ADA, ADAM10, ADAM15, ADAM17, ADAM18, ADAM19, ADAM2, ADAM22, ADAM32,
ADAM8, ADAM9, ADAMDEC1, ADAMTS12, ADAMTS13, ADAMTS18, ADAMTS9, ADD2, ADGRB1, ADGRE1, ADGRE2, ADGRE5, ADGRG1, ADGRL3, ADGRV1, ADIPOQ, ADTRP, AFDN, AGER, AGGF1, AGR2, AIF1, AJAP1, AKNA, AKT1,
ALCAM, ALOX12, ALOX15, ALOX5, AMBN, AMBP, AMBRA1, AMELX, AMIGO1, AMIGO2, AMIGO3, ANGPT1, ANGPTL3, ANK3, ANKRD28, ANOS1, ANTXR1, ANXA1, ANXA2, ANXA2P2, ANXA9, AOC3, AP1AR, AP3B1, APBA1,
APC, APOA1, APOA4, APOD, ARF6, ARG1, ARG2, ARHGAP5, ARHGAP6, ARHGDIG, ARHGEF7, ARID1A, ARID1B, ARID2, ARL2, ARVCF, ASCL2, ASS1, ASTL, ASTN1, ASTN2, ATM, ATP1B2, ATP2A2, ATP2C1,
ATXN3, AZGP1, AZU1, B2M, B4GALNT2, BAG4, BAIAP2, BAIAP2L1, BCAM, BCAN, BCAR1, BCL6, BCR, BGLAP, BLOC1S4, BMI1, BMP2, BMP4, BMP5, BMP6, BMP7, BOC, BRD2, BRD4, BRD7,
BSG, BST1, BTLA, BTN2A2, C1QBP, C1QTNF1, C2CD4A, C2CD4B, CADM1, CADM2, CADM3, CADM4, CALCA, CALR, CAMSAP3, CAPN15, CAPN2, CARD11, CARMIL1, CASK, CASS4, CAV1, CBFB, CBL, CBLB,
CBLL1, CBLL2, CBLN1, CCDC141, CCDC80, CCDC88B, CCL11, CCL19, CCL2, CCL21, CCL25, CCL28, CCL4, CCL5, CCN1, CCN2, CCN3, CCN4, CCN5, CCN6, CCR1, CCR2, CCR3, CCR7, CCR8,
CD151, CD160, CD164, CD177, CD1D, CD2, CD200, CD200R1, CD209, CD22, CD226, CD24, CD27, CD274, CD276, CD28, CD300A, CD33, CD34, CD36, CD3E, CD4, CD40LG, CD44, CD46,
CD47, CD48, CD5, CD55, CD58, CD6, CD63, CD69, CD70, CD72, CD80, CD81, CD84, CD86, CD9, CD93, CD96, CD99, CDC42, CDC42EP1, CDH1, CDH10, CDH11, CDH12, CDH13,
CDH15, CDH16, CDH17, CDH18, CDH19, CDH2, CDH20, CDH22, CDH23, CDH24, CDH26, CDH3, CDH4, CDH5, CDH6, CDH7, CDH8, CDH9, CDHR1, CDHR2, CDHR3, CDHR4, CDHR5, CDK5R1, CDK6,
CDKN2A, CDON, CDSN, CEACAM1, CEACAM18, CEACAM19, CEACAM5, CEACAM6, CEACAM8, CEBPB, CELA2A, CELA2B, CELSR1, CELSR2, CELSR3, CERCAM, CFL1, CHL1, CHRD, CHST10, CHST2, CHST4, CIB1, CIROP, CITED2,
CLASP1, CLASP2, CLDN1, CLDN10, CLDN11, CLDN12, CLDN14, CLDN15, CLDN16, CLDN17, CLDN18, CLDN19, CLDN2, CLDN20, CLDN22, CLDN23, CLDN3, CLDN4, CLDN5, CLDN6, CLDN7, CLDN8, CLDN9, CLEC4A, CLEC4M,
CLECL1, CLIC1, CLSTN1, CLSTN2, CLSTN3, CNN3, CNTN1, CNTN2, CNTN4, CNTN5, CNTN6, COL13A1, COL14A1, COL16A1, COL17A1, COL19A1, COL26A1, COL3A1, COL5A1, COL7A1, COL8A2, COMP, CORO1A, CORO1C, CORO2B,
CR1, CRB1, CRB2, CRK, CRKL, CRNN, CRTAM, CSF1, CSK, CSPG5, CSRP1, CSTA, CTLA4, CTNNA1, CTNNA2, CTNNA3, CTNNAL1, CTNNB1, CTNND1, CTNND2, CTSG, CTTN, CUL5, CX3CL1, CX3CR1,
CXADR, CXCL12, CXCL13, CXCL8, CXCR3, CXCR4, CYFIP2, CYP1B1, CYRIB, CYTH1, CYTIP, DAB2, DACT2, DAG1, DAPK3, DAPL1, DCC, DCHS1, DCHS2, DDR1, DDR2, DEFB118, DENND6A, DGCR6, DISC1,
DLC1, DLG1, DLG2, DLG3, DLG4, DLG5, DLL1, DMD, DMTN, DOCK1, DOCK5, DOCK8, DPP4, DPT, DSC1, DSC2, DSC3, DSCAM, DSCAML1, DSG1, DSG2, DSG3, DSG4, DSP, DUSP1,
DUSP10, DUSP22, DUSP26, DUSP3, EBI3, ECM2, EDIL3, EFEMP2, EFNA1, EFNA5, EFNB1, EFNB2, EGFR, ELANE, ELFN2, EMB, EMID1, EMILIN1, EMILIN2, EMP2, ENG, ENTPD1, EP300, EPB41L4B, EPB41L5,
EPCAM, EPDR1, EPHA1, EPHA2, EPHA3, EPHA4, EPHA7, EPHA8, EPHB1, EPHB2, EPHB3, EPHB4, EPO, ERBB2, ERBB3, ESAM, ETS1, EZR, F11R, FADD, FAM107A, FARP2, FAT1, FAT2, FAT3,
FAT4, FBLIM1, FBLN1, FBLN2, FBLN5, FBN1, FBXO38, FCHO1, FER, FERMT1, FERMT2, FERMT3, FES, FEZ1, FGA, FGB, FGFRL1, FGG, FGL1, FIBP, FLG2, FLNA, FLOT1, FLOT2, FLRT2,
FLRT3, FN1, FOXA1, FOXA2, FOXC2, FOXJ1, FOXO3, FOXP3, FPR2, FRAS1, FREM1, FREM2, FREM3, FRMD5, FSTL3, FUT1, FUT3, FUT4, FUT7, FUT9, FXYD5, FYB2, FYN, FZD4, FZD7,
GATA1, GATA3, GATA5, GBP1, GCNT1, GCNT2, GDPD2, GFUS, GLDN, GLI2, GLI3, GLMN, GNAS, GNRH1, GOLPH3, GP1BA, GP5, GP6, GP9, GPC4, GPM6B, GPNMB, GPR35, GPR4, GPR65,
GREM1, GRHL2, GRID2, GSK3A, GSK3B, GTPBP4, HABP2, HACD1, HAPLN1, HAPLN2, HAPLN3, HAPLN4, HAS1, HAS2, HAVCR2, HBB, HCK, HES5, HFE, HHLA2, HLA-A, HLA-DMA, HLA-DMB, HLA-DOA, HLA-DOB,
HLA-DPA1, HLA-DPB1, HLA-DQA1, HLA-DQA2, HLA-DQB1, HLA-DQB2, HLA-DRA, HLA-DRB1, HLA-DRB3, HLA-DRB4, HLA-DRB5, HLA-E, HLA-G, HMCN1, HMCN2, HMGB1, HOXA7, HOXD3, HPSE, HRG, HSPB1, HSPD1, HSPH1, HTN1, HTR2A,
HYAL1, IBSP, ICAM1, ICAM2, ICAM3, ICAM4, ICAM5, ICOS, ICOSLG, IFNA2, IFNB1, IFNL1, IGDCC3, IGDCC4, IGF1, IGF2, IGFBP2, IGFBP7, IGLON5, IGSF11, IGSF23, IGSF5, IGSF9, IHH, IL10,
IL12A, IL12B, IL12RB1, IL12RB2, IL15, IL18, IL1A, IL1B, IL1RAP, IL1RAPL1, IL1RN, IL2, IL21, IL23A, IL23R, IL2RA, IL2RG, IL32, IL36B, IL4, IL4I1, IL6, IL6R, IL6ST, IL7,
IL7R, ILDR2, ILK, INPPL1, IQSEC1, IRAK1, IRF1, ISLR, ITGA1, ITGA10, ITGA11, ITGA2, ITGA2B, ITGA3, ITGA4, ITGA5, ITGA6, ITGA7, ITGA8, ITGA9, ITGAD, ITGAE, ITGAL, ITGAM, ITGAV,
ITGAX, ITGB1, ITGB1BP1, ITGB2, ITGB3, ITGB3BP, ITGB4, ITGB5, ITGB6, ITGB7, ITGB8, ITGBL1, IZUMO1, IZUMO1R, JAG1, JAK1, JAK2, JAK3, JAM2, JAM3, JAML, JUP, KANK1, KAT5, KDR,
KIF14, KIFC3, KIRREL1, KIRREL2, KIRREL3, KIT, KITLG, KLF4, KLHL22, KLHL25, KLRC4-KLRK1, KLRK1, KNG1, KRT18, L1CAM, LAG3, LAMA1, LAMA2, LAMA3, LAMA4, LAMA5, LAMB1, LAMB2, LAMB3, LAMB4,
LAMC1, LAMC3, LAPTM5, LAX1, LCK, LDB1, LEF1, LEP, LGALS1, LGALS2, LGALS3, LGALS4, LGALS7B, LGALS9, LGALS9B, LGALS9C, LIF, LILRB1, LILRB2, LILRB4, LIMCH1, LIMS1, LIMS2, LMLN, LMO7,
LOXL3, LPP, LPXN, LRFN3, LRFN4, LRFN5, LRG1, LRP6, LRRC4, LRRC4B, LRRC4C, LRRC7, LRRN2, LSAMP, LY6D, LYN, LYVE1, MACF1, MAD2L2, MADCAM1, MAEA, MAG, MAGI1, MALT1, MAP2K1,
MAP2K5, MAP3K8, MAP4K4, MAPK7, MCAM, MDGA1, MDK, MEGF10, MEGF11, MELTF, METAP1, METTL3, MFSD2B, MIA3, MICALL2, MINK1, MIP, MIR10A, MIR125A, MIR128-1, MIR138-1, MIR141, MIR146A, MIR181C, MIR183,
MIR192, MIR21, MIR221, MIR222, MIR27A, MIR27B, MIR29C, MIR30B, MIR31, MIR503, MIR519D, MIR675, MIR9-1, MIR92A1, MIR939, MIRLET7E, MIRLET7G, MKLN1, MMP12, MMP14, MMP2, MMP24, MMRN1, MMRN2, MPZ,
MPZL2, MSLN, MSLNL, MSN, MTOR, MTSS1, MUC1, MUC16, MUC21, MUC4, MXRA8, MYADM, MYL12A, MYL9, MYOC, MYOT, MYPN, NCAM1, NCAM2, NCAN, NCK1, NCK2, NCKAP1L, NDNF, NECTIN1,
NECTIN2, NECTIN3, NECTIN4, NEDD9, NEGR1, NEO1, NEXMIF, NEXN, NF1, NF2, NFASC, NFAT5, NFKBID, NFKBIZ, NID1, NID2, NINJ1, NINJ2, NKAP, NLGN1, NLGN2, NLGN3, NLGN4X, NLGN4Y, NLRP3,
NME2, NOD2, NODAL, NOTCH1, NOTCH4, NPHP1, NPHP4, NPHS1, NPNT, NPTN, NPY, NR4A3, NR5A2, NRCAM, NRG1, NRP1, NRP2, NRXN1, NRXN2, NRXN3, NT5E, NTM, NTN4, NTN5, NTNG1,
NTNG2, NUAK1, OLFM4, OLR1, OPA1, OPCML, OSBPL3, OTOA, P2RY12, P4HB, PAG1, PAK4, PALLD, PARD3, PARD3B, PARVA, PARVB, PARVG, PBRM1, PCDH1, PCDH10, PCDH11X, PCDH11Y, PCDH12, PCDH15,
PCDH17, PCDH18, PCDH19, PCDH20, PCDH7, PCDH8, PCDH9, PCDHA1, PCDHA10, PCDHA11, PCDHA12, PCDHA13, PCDHA2, PCDHA3, PCDHA4, PCDHA5, PCDHA6, PCDHA7, PCDHA8, PCDHA9, PCDHAC1, PCDHAC2, PCDHB1, PCDHB10, PCDHB11,
PCDHB12, PCDHB13, PCDHB14, PCDHB15, PCDHB16, PCDHB18P, PCDHB2, PCDHB3, PCDHB4, PCDHB5, PCDHB6, PCDHB7, PCDHB8, PCDHB9, PCDHGA1, PCDHGA10, PCDHGA11, PCDHGA12, PCDHGA2, PCDHGA3, PCDHGA4, PCDHGA5, PCDHGA6, PCDHGA7, PCDHGA8,
PCDHGA9, PCDHGB1, PCDHGB2, PCDHGB3, PCDHGB4, PCDHGB5, PCDHGB6, PCDHGB7, PCDHGC3, PCDHGC4, PCDHGC5, PCK1, PDCD1, PDCD1LG2, PDE3B, PDGFB, PDGFRA, PDLIM1, PDLIM5, PDPK1, PDPN, PEAK1, PEAR1, PECAM1, PERP,
PHF10, PHLDB2, PIEZO1, PIK3CB, PIK3CD, PIK3CG, PIK3R1, PIK3R6, PIP5K1A, PIP5K1C, PKD1, PKD1L1, PKHD1, PKP1, PKP2, PKP3, PKP4, PLA2G2A, PLA2G2D, PLA2G2F, PLA2G5, PLAU, PLAUR, PLEK, PLEKHA2,
PLEKHA7, PLEKHG4B, PLET1, PLG, PLPP3, PLXNB1, PLXNB2, PLXNB3, PLXNC1, PLXND1, PML, PNN, PNP, PODXL, PODXL2, POPDC1, POPDC2, POPDC3, POSTN, PPARA, PPFIA1, PPFIA2, PPFIBP1, PPIA, PPM1F,
PPP1CA, PPP1CB, PPP1R12A, PPP3CA, PRICKLE1, PRKAA1, PRKAR1A, PRKCA, PRKCD, PRKCQ, PRKCZ, PRKD2, PRKG1, PRKX, PRNP, PRSS2, PRTG, PSEN1, PSG11, PSG2, PSG5, PSMA1, PSMA2, PSMA3, PSMA4,
PSMA5, PSMA6, PSMA7, PSMB1, PSMB10, PSMB2, PSMB3, PSMB4, PSMB8, PSMB9, PSTPIP1, PTEN, PTK2, PTK2B, PTK7, PTPN1, PTPN11, PTPN2, PTPN22, PTPN23, PTPN6, PTPRA, PTPRC, PTPRD, PTPRF,
PTPRJ, PTPRK, PTPRM, PTPRO, PTPRS, PTPRT, PTPRU, PVR, PXDN, PXN, PYCARD, RAB10, RAB1A, RAB40C, RAC1, RAC2, RAC3, RADIL, RAG1, RAG2, RAP1GAP, RAP2B, RARA, RASA1, RASAL3,
RASGRP1, RBPJ, RC3H1, RC3H2, RCC2, REG3A, RELA, RELL2, RET, RGCC, RGMB, RHOA, RHOB, RHOD, RHOH, RIN2, RIPOR2, RNASE10, RND1, RND3, RNF7, ROBO1, ROBO2, ROBO3, ROBO4,
ROCK1, ROCK2, ROPN1B, RPSA, RPSA2, RRAS, RREB1, RS1, RSU1, RTN4, RUNX1, RUNX3, S100A10, S100A11, S100A8, S100A9, S1PR1, SAA1, SART1, SCARF1, SCARF2, SCRIB, SDC4, SDK1, SDK2,
SELE, SELL, SELP, SELPLG, SEMA3E, SEMA4D, SEMA5A, SEMA6A, SERPINB8, SERPINE1, SERPINE2, SERPINF2, SFN, SFRP1, SFRP2, SGCE, SH2B3, SH2D3C, SHH, SIGLEC1, SIGLEC10, SIGLEC11, SIGLEC12, SIGLEC14, SIGLEC16,
SIGLEC5, SIGLEC6, SIGLEC7, SIGLEC8, SIGLEC9, SIPA1, SIRPA, SIRPB1, SIRPG, SKAP1, SLAMF1, SLAMF7, SLC39A8, SLC4A2, SLC6A4, SLC7A1, SLC9A1, SLITRK1, SLITRK2, SLITRK3, SLITRK5, SLK, SLURP1, SMAD3, SMAD6,
SMAD7, SMARCA2, SMARCA4, SMARCB1, SMARCC1, SMARCC2, SMARCD1, SMARCD2, SMARCD3, SMARCE1, SNAI2, SNED1, SOCS1, SOCS5, SORBS1, SORBS3, SOX12, SOX13, SOX4, SPARCL1, SPECC1L, SPI1, SPINT2, SPN, SPOCK1,
SPOCK2, SPOCK3, SPON1, SPON2, SPP1, SPRY4, SRC, SRCIN1, SRGAP2, SRPX2, SSPN, ST3GAL4, STAB1, STAB2, STAT5A, STK10, STK4, STRC, STRCP1, STX3, STX4, STXBP1, STXBP3, STXBP6, SUSD5,
SVEP1, SWAP70, SYK, TACSTD2, TAOK2, TARM1, TBCD, TBX21, TECTA, TEK, TENM1, TENM2, TENM3, TENM4, TESC, TESK1, TESK2, TESPA1, TFE3, TFRC, TGFB1, TGFB1I1, TGFB2, TGFBI, TGFBR2,
TGM2, THBS1, THBS2, THBS3, THBS4, THEMIS2, THSD1, THY1, TIAM1, TIGIT, TINAG, TIPE2, TJP1, TJP2, TJP3, TLN1, TLN2, TM9SF4, TMEM102, TMEM131L, TMEM47, TMEM8B, TMIGD1, TMIGD2, TMOD3,
TMX1, TNC, TNF, TNFAIP6, TNFRSF13C, TNFRSF14, TNFRSF18, TNFRSF21, TNFSF11, TNFSF14, TNFSF18, TNFSF4, TNFSF9, TNIP1, TNN, TNR, TNS1, TNXB, TOR1A, TPBG, TPM1, TRAF6, TRIM29, TRIOBP, TRIP6,
TRO, TROAP, TRPV4, TSC1, TSPAN11, TUBB1, TWSG1, TYK2, TYRO3, UBASH3B, UFL1, UMOD, UNC13D, UNC5D, UTRN, VAMP3, VAPA, VAV1, VCAM1, VCAN, VCL, VEGFA, VEZT, VIT, VMP1,
VNN1, VPS33B, VSIG10, VSIG10L2, VSIG4, VSIR, VTCN1, VTN, VWA2, VWF, WASHC2C, WHAMM, WNK1, WNT1, WNT4, WNT7B, XBP1, XCL1, XG, YES1, YTHDF2, YWHAG, ZAN, ZAP70, ZBTB1,
ZBTB16, ZBTB7B, ZC3H12A, ZC3H8, ZDHHC2, ZDHHC21, ZFHX3, ZMIZ1, ZNF703, ZP3, ZP4, ZYX

Gene set: GOBP_CELL_ADHESION
cell adhesion
Exact source: GO:0007155
